Organism: Rattus norvegicus
Source: Gene Ontology annotations
Aspect: biological process
Evidence codes: IMP mutant phenotype

Genes annotated directly (1):
- Cubn (cubilin): involved in, IMP PMID:14576052

GO term: cobalamin catabolic process
The chemical reactions and pathways resulting in the breakdown of cobalamin (vitamin B12), a water-soluble vitamin characterized by possession of a corrin nucleus containing a cobalt atom.
Identifier: GO:0042366
Synonyms: cobalamin breakdown; cobalamin catabolism; cobalamin degradation; vitamin B12 catabolic process; vitamin B12 catabolism
Parent terms: is a cobalamin metabolic process; is a tetrapyrrole catabolic process; is a water-soluble vitamin catabolic process
